Organism: Saccharomyces cerevisiae S288C
Source: Alliance of Genome Resources disease annotations
Evidence codes: IEA electronic annotation

Associated genes (1):
- MYO1 (myosin 1): implicated via orthology, IEA based on MYH3 (Hsa), Mhc (Dme)

Disease: distal arthrogryposis type 2A
A Freeman-Sheldon syndrome that has material basis in heterozygous mutation in the MYH3 gene on chromosome 17p13.1.
Identifier: DOID:0111605
Synonyms: DA2A; distal arthrogryposis type 2A (Freeman-Sheldon)
Parent terms: is a autosomal dominant disease; is a Freeman-Sheldon syndrome
